Organism: Homo sapiens
Source: miEAA, GO Annotations indirect mature

microRNAs (14):
hsa-miR-6778-3p, hsa-miR-6747-3p, hsa-miR-335-5p, hsa-miR-6807-5p, hsa-miR-5011-3p, hsa-miR-6727-3p, hsa-miR-4731-5p, hsa-miR-4279, hsa-miR-122-3p, hsa-miR-4740-3p, hsa-miR-4755-3p, hsa-miR-1976, hsa-miR-4722-3p, hsa-miR-5589-5p

microRNA set: leukocyte adhesion to vascular endothelial cell (GO:0061756)
